# Ehlers-Danlos syndrome periodontal type 2

Organism: Danio rerio
Source: Alliance of Genome Resources disease annotations
Evidence codes: IEA electronic annotation

An Ehlers-Danlos syndrome that has material basis in heterozygous mutation in the C1S gene on chromosome 12p13.

Associated genes (2):
- c1s.1 (complement component 1, s subcomponent .1): implicated via orthology, IEA based on C1S (Hsa)
- c1s.2 (complement component 1, s subcomponent .2): implicated via orthology, IEA based on C1S (Hsa)

Identifier: DOID:0080987
Synonyms: EDSPD2
Parent terms: is a autosomal dominant disease; is a Ehlers-Danlos syndrome; is a periodontitis
